# Appendicitis

Organism: Homo sapiens
Source: Harmonizome dataset CTD Gene-Disease Associations
Set type: disease
Association: gene-disease associations by manual literature curation
Measurement: association by literature curation

A gastrointestinal system infectious disease that involves inflammation and infection of the appendix caused by the blockage of the lumen with a small, hard piece of stool, a foreign body or worms. Mucus backs up in the appendiceal lumen, causing bacteria that live inside the appendix to multiply. The infection has_symptom pain, in the upper abdomen initially and later in the lower abdomen, has_symptom nausea, has_symptom vomiting and has_symptom fever. (Human Disease Ontology, DOID_8337)

Genes (2):
- IL10 (interleukin 10)
- IFNG (interferon gamma)

Link: http://ctdbase.org/detail.go?type=disease&acc=MESH:D001064
